Organism: Rattus norvegicus
Source: miEAA, GO Annotations indirect mature

microRNAs (2):
rno-miR-29a-3p, rno-miR-9a-5p

microRNA set: Schwann cell differentiation (GO:0014037)
